Organism: Rattus norvegicus
Source: Gene Ontology annotations
Aspect: molecular function
Evidence codes: IDA direct assay; IEA electronic annotation; IMP mutant phenotype; ISO sequence orthology; NAS non-traceable author statement

Genes annotated directly (3):
- Slc8a1 (solute carrier family 8 member A1): enables, ISO
- Slc8a2 (solute carrier family 8 member A2): enables, IDA PMID:8021246; IMP PMID:8021246; NAS PMID:8021246; IEA
- Slc8a3 (solute carrier family 8 member A3): enables, IDA PMID:8798769; IMP PMID:8798769; NAS PMID:8798769; IEA

GO term: calcium:monoatomic cation antiporter activity involved in regulation of postsynaptic cytosolic calcium ion concentration
Any calcium:cation antiporter activity that is involved in regulation of postsynaptic cytosolic calcium ion concentration.
Identifier: GO:1905060
Synonyms: calcium:cation antiporter activity involved in regulation of postsynaptic cytosolic calcium ion levels
Parent terms: is a calcium:monoatomic cation antiporter activity
